GO term: membrane bending
Species: Aspergillus nidulans FGSC A4
Database: Gene Ontology annotations
Description: A membrane organization process resulting in the bending of a membrane.
Identifier: GO:0097753
Parent terms: is a membrane organization
Aspect: biological process
Evidence codes: IEA electronic annotation

Genes annotated directly (1):
- ANIA_01093 (dynamin-related GTPase MGM1): involved in, IEA
